CHILD syndrome
Saccharomyces cerevisiae S288C, Alliance of Genome Resources disease annotations

A syndrome characterized by congenital hemidysplasia, ichythyosiform erythrodema, and limb defects that has material basis in heterozygous mutation in the NSDHL gene on chromosome Xq28.

Identifier: DOID:0111822
Synonyms: CHILD nevus; congenital hemidysplasia with ichthyosiform erythroderma and limb defects; congenital hemidysplasia with ichthyosiform nevus and limbs defects; unilateral ichthyosiform erythroderma, with ipsilateral malformations, especially absence deformity of limbs
Parent terms: is a autosomal recessive congenital ichthyosis; is a X-linked dominant disease; is a syndrome; is a Congenital Limb Deformities; is a Multiple Abnormalities
Evidence codes: IEA electronic annotation

Associated genes (1):
- ERG26 (sterol-4-alpha-carboxylate 3-dehydrogenase (decarboxylating)): implicated via orthology, IEA based on NSDHL (Hsa)
